microRNA set: GO0086006 voltage gated sodium channel activity involved in regulation of cardiac muscle cell action potential
Species: Mus musculus
Database: miEAA, miRWalk GO mature

microRNAs (8):
- mmu-miR-149-5p
- mmu-miR-15a-5p
- mmu-miR-17-5p
- mmu-miR-181a-5p
- mmu-miR-301b-3p
- mmu-miR-324-3p
- mmu-miR-425-5p
- mmu-miR-9-5p
